Phenotype: interneuromast cell
Species: Danio rerio
Database: ZFIN single-gene phenotypes, by affected structure or process
Description: Interneuromast cell is a neuroectodermal cell deposited by the migrating lateral line primordium between the neuromasts. Interneuromast cells proliferate and migrate to form additional neuromasts.
Identifier: ZFA:0009365
Synonyms: interneuromast cells
Parent terms: is a neurectodermal cell; part of lateral line system
Aspect: zebrafish anatomy

Genes whose perturbation gives this phenotype (2):
- nrg1 (neuregulin 1): (fibroblast growth factor receptor signaling pathway increased process quality) nrg1<z26/z26> ZDB-PUB-140513-325; (Notch signaling pathway increased process quality) nrg1<z26/z26> ZDB-PUB-140513-325; (canonical Wnt signaling pathway increased process quality) nrg1<z26/z26> ZDB-PUB-140513-325
- slc7a6os (solute carrier family 7 member 6 opposite strand): (spatial pattern) AB + MO1-slc7a6os ZDB-PUB-150325-2
